# bacterial-type flagellum

Organism: Pseudomonas aeruginosa PAO1
Source: Gene Ontology annotations
Aspect: cellular component
Evidence codes: IBA biological aspect of ancestor; IEA electronic annotation

A motor complex composed of an extracellular helical protein filament coupled to a rotary motor embedded in the cell envelope.

Genes annotated directly (5):
- flgB (flagellar basal-body rod protein FlgB): is active in, IBA | located in, IEA
- flgC (flagellar basal body rod protein FlgC): is active in, IBA | located in, IEA
- flgE (flagellar hook protein FlgE): is active in, IBA
- flgF (flagellar basal body rod protein FlgF): is active in, IBA
- flgG (flagellar basal body rod protein FlgG): is active in, IBA | located in, IEA

Genes annotated directly: located in, IEA (9):
cheZ fliG fliC fliE flgL fliJ flgK fliN fliD

Further genes annotated to more specific terms (14):
flgH flgI fliF fliM fliO fliP fliQ fliR motA motB motC PA1441 PA1442 PA5233

Identifier: GO:0009288
Synonyms: flagellin-based flagellum
Parent terms: is a cell projection; is a membraneless organelle
Child terms with annotated genes: bacterial-type flagellum filament (1); bacterial-type flagellum hook (5); bacterial-type flagellum basal body (21)
